Organism: Mus musculus
Source: miEAA, miRPathDB GO Biological process mature

microRNAs (12):
mmu-miR-196a-5p mmu-miR-196b-5p mmu-miR-532-5p mmu-miR-331-5p mmu-miR-135b-5p mmu-miR-23b-3p mmu-miR-463-3p mmu-miR-582-5p mmu-miR-135a-5p mmu-miR-151-3p mmu-miR-378b mmu-miR-206-3p

microRNA set: response to nutrient levels
